# IRF2 (interferon regulatory factor 2)

Organism: Homo sapiens
Source: TransmiR v3, ChIP-seq

Level 1: binding at a predicted promoter (76):
hsa-mir-153-2 hsa-mir-550a-1 hsa-mir-197 hsa-mir-10392 hsa-mir-6724-3 hsa-mir-940 hsa-mir-595 hsa-mir-10398 hsa-mir-6889 hsa-mir-340 hsa-mir-3128 hsa-mir-10a hsa-mir-3692 hsa-mir-6132 hsa-mir-10401 hsa-mir-1302-3 hsa-mir-4503 hsa-mir-4755 hsa-mir-1284 hsa-mir-3677 hsa-mir-1255b-2 hsa-mir-4515 hsa-let-7b hsa-mir-7-3 hsa-mir-4660
hsa-mir-570 hsa-mir-4479 hsa-mir-3648-1 hsa-mir-5707 hsa-mir-6775 hsa-mir-4738 hsa-mir-320e hsa-mir-3150b hsa-mir-101-2 hsa-mir-6753 hsa-mir-3619 hsa-mir-663a hsa-mir-3671 hsa-mir-1271 hsa-mir-10399 hsa-mir-564 hsa-mir-5696 hsa-mir-146b hsa-mir-6797 hsa-mir-7846 hsa-mir-3684 hsa-mir-4696 hsa-mir-8075 hsa-mir-4763 hsa-mir-10396a
hsa-mir-4640 hsa-mir-5703 hsa-mir-4706 hsa-mir-21 hsa-mir-550a-3 hsa-let-7a-3 hsa-mir-10393 hsa-mir-6859-2 hsa-mir-101-1 hsa-mir-7161 hsa-mir-6810 hsa-mir-4793 hsa-mir-6784 hsa-mir-1302-10 hsa-mir-5087 hsa-mir-5093 hsa-mir-3648-2 hsa-mir-6724-1 hsa-mir-3202-2 hsa-mir-6796 hsa-mir-4437 hsa-mir-4746 hsa-mir-153-1 hsa-mir-12136 hsa-mir-320a
hsa-mir-1538

Level 2: binding at a promoter supported by high-throughput data (95):
hsa-mir-103a-1, hsa-mir-1236, hsa-mir-1253, hsa-mir-1278, hsa-mir-1288, hsa-mir-1292, hsa-mir-1307, hsa-mir-1825, hsa-mir-1914, hsa-mir-2909, hsa-mir-29a, hsa-mir-29b-1, hsa-mir-301a, hsa-mir-3115, hsa-mir-3130-2, hsa-mir-3140, hsa-mir-3144, hsa-mir-3146, hsa-mir-3192, hsa-mir-324, hsa-mir-3607, hsa-mir-3611, hsa-mir-3614, hsa-mir-3651, hsa-mir-3654,
hsa-mir-3662, hsa-mir-3680-1, hsa-mir-4434, hsa-mir-4438, hsa-mir-4448, hsa-mir-4453, hsa-mir-4461, hsa-mir-4467, hsa-mir-4485, hsa-mir-4512, hsa-mir-4517, hsa-mir-4529, hsa-mir-454, hsa-mir-4632, hsa-mir-4642, hsa-mir-4646, hsa-mir-4651, hsa-mir-4720, hsa-mir-4721, hsa-mir-4722, hsa-mir-4723, hsa-mir-4727, hsa-mir-4744, hsa-mir-4753, hsa-mir-4774,
hsa-mir-4782, hsa-mir-4786, hsa-mir-499a, hsa-mir-5001, hsa-mir-5009, hsa-mir-5089, hsa-mir-5090, hsa-mir-5091, hsa-mir-5094, hsa-mir-5193, hsa-mir-548o-2, hsa-mir-558, hsa-mir-5591, hsa-mir-580, hsa-mir-588, hsa-mir-6070, hsa-mir-6125, hsa-mir-643, hsa-mir-647, hsa-mir-6514, hsa-mir-6516, hsa-mir-6735, hsa-mir-6748, hsa-mir-6759, hsa-mir-6766,
hsa-mir-6802, hsa-mir-6803, hsa-mir-6804, hsa-mir-6805, hsa-mir-6806, hsa-mir-6816, hsa-mir-6848, hsa-mir-6851, hsa-mir-6859-3, hsa-mir-6862-1, hsa-mir-6862-2, hsa-mir-6869, hsa-mir-6878, hsa-mir-6884, hsa-mir-7110, hsa-mir-7111, hsa-mir-762, hsa-mir-7703, hsa-mir-877, hsa-mir-937
